GO term: toll-like receptor signaling pathway
Species: Xenopus laevis
Database: Gene Ontology annotations
Description: The series of molecular signals initiated by a ligand binding to a toll-like receptor of a target cell. Toll-like receptors directly bind pattern motifs from a variety of microbial sources to initiate an innate immune response.
Identifier: GO:0002224
Synonyms: TLR signaling pathway; toll-like receptor signalling pathway
Parent terms: is a pattern recognition receptor signaling pathway
Child terms with annotated genes: MyD88-dependent toll-like receptor signaling pathway (2)
Aspect: biological process
Evidence codes: IEA electronic annotation

Genes annotated directly: acts upstream of or within, IEA (7):
- unc93b1.L (unc-93 homolog B1, TLR signaling regulator L homeolog)
- tlr5.L (toll like receptor 5 L homeolog)
- tlr6.L (toll like receptor 6 L homeolog)
- traf3.L (TNF receptor associated factor 3 L homeolog)
- traf3.S (TNF receptor associated factor 3 S homeolog)
- tlr2.S (toll like receptor 2 S homeolog)
- tlr1.L (toll-like receptor 1 L homeolog)

Further genes annotated to more specific terms (2):
- myd88.L (myeloid differentiation primary response 88 L homeolog)
- myd88.S (myeloid differentiation primary response 88 S homeolog)
